# PTTG1IP

Organism: Homo sapiens
Source: miEAA, NPInter mature

microRNAs (30):
hsa-miR-100-3p hsa-miR-1182 hsa-miR-1226-3p hsa-miR-124-3p hsa-miR-127-3p hsa-miR-143-3p hsa-miR-186-3p hsa-miR-205-3p hsa-miR-210-3p hsa-miR-2110 hsa-miR-2116-3p hsa-miR-223-3p hsa-miR-2276-3p hsa-miR-29b-2-5p hsa-miR-3138 hsa-miR-3190-5p hsa-miR-371a-3p hsa-miR-382-3p hsa-miR-4277 hsa-miR-4279 hsa-miR-4328 hsa-miR-493-3p hsa-miR-506-3p hsa-miR-582-3p hsa-miR-584-5p
hsa-miR-617 hsa-miR-629-3p hsa-miR-647 hsa-miR-657 hsa-miR-762
